Organism: Mus musculus
Source: MSigDB 2026.2.Mm, GO biological process

Members (27):
- Cyld (CYLD lysine 63 deubiquitinase)
- Dusp22 (dual specificity phosphatase 22)
- Card11 (caspase recruitment domain family, member 11)
- Prkd2 (protein kinase D2)
- Nectin2 (nectin cell adhesion molecule 2)
- Cd226 (CD226 antigen)
- Bcl10 (B cell leukemia/lymphoma 10)
- Usp46 (ubiquitin specific peptidase 46)
- Cd28 (CD28 antigen)
- Ada (adenosine deaminase)
- Cd81 (CD81 antigen)
- Ikbkg (inhibitor of kappaB kinase gamma)
- Cd80 (CD80 antigen)
- Ubr2 (ubiquitin protein ligase E3 component n-recognin 2)
- Fcer1g (Fc receptor, IgE, high affinity I, gamma polypeptide)
- Btrc (beta-transducin repeat containing protein)
- Kcnn4 (potassium intermediate/small conductance calcium-activated channel, subfamily N, member 4)
- Usp12 (ubiquitin specific peptidase 12)
- Rela (Rela proto-oncogene, NFKB subunit)
- Rps3 (ribosomal protein S3)
- Ccr7 (C-C motif chemokine receptor 7)
- Lipa (lipase A, lysosomal acid type)
- Trat1 (T cell receptor associated transmembrane adaptor 1)
- Rab29 (RAB29, member RAS oncogene family)
- Tespa1 (thymocyte expressed, positive selection associated 1)
- Cd86 (CD86 antigen)
- Taok3 (TAO kinase 3)

Gene set: GOBP_POSITIVE_REGULATION_OF_T_CELL_RECEPTOR_SIGNALING_PATHWAY
positive regulation of T cell receptor signaling pathway
Exact source: GO:0050862
